# Hypohidrotic Ectodermal Dysplasia

Organism: Homo sapiens
Source: miEAA, HMDD precursor

microRNAs (2):
hsa-let-7b, hsa-mir-676
